Organism: Gallus gallus
Source: Gene Ontology annotations
Aspect: molecular function
Evidence codes: IBA biological aspect of ancestor; IEA electronic annotation

Genes annotated directly (3):
- MET: enables, IEA
- PLXNA1 (plexin A1): contributes to, IEA | enables, IEA; IBA
- PLXNC1 (plexin C1): enables, IEA

Genes annotated directly: enables, IEA; IBA (7):
- PLXND1 (plexin D1)
- PLXNB2 (plexin B2)
- PLXNB3 (plexin B3)
- PLXNA2 (plexin A2)
- NRP2 (neuropilin 2)
- NRP1 (neuropilin 1)
- PLXNA4 (plexin A4)

GO term: semaphorin receptor activity
Combining with a semaphorin, and transmitting the signal from one side of the membrane to the other to initiate a change in cell activity.
Identifier: GO:0017154
Parent terms: is a transmembrane signaling receptor activity
